Organism: Homo sapiens
Source: GTRD 20.06 (part 1 of 8)
Method: at least one ChIP-seq meta-cluster of the factor in the promoter, -1000 to +100 bp from the transcription start site

Bound genes (22028):
NUSAP1, CTTNBP2NL, BCKDHB, ETAA1, RNU6-784P, SARS1, FSTL3, NFATC4, AC131235.3, RTP3, LOC107984948, KPNA4, AC078909.2, ZNF714, SLC35B4, ENSG00000238166, LOC105372295, ENSG00000268889, LOC124903670, KCND1, HEATR4, CRLF2, OFD1, IL31RA, SMG6,
TNNC2, LINC01104, SLC25A40, PCSK4, MIR4757, CPT1A, HOXC13, ENSG00000247049, ENSG00000238058, TRBJ1-1, CXADR, GAS2L1, TMEM150A, RMDN2, PKN2-AS1, AL353801.3, RPS7P1, UNC5B, STT3A, ENSG00000258384, ENSG00000259609, H2AC11, SNHG10, PLSCR4, PTPN2,
LINC02218, RABIF, RPS18, ENSG00000259354, KIF20A, SLCO4A1-AS1, H2BC4, MINAR1, ENSG00000280266, JUN, AC010768.2, ARL8A, ENSG00000213032, KNOP1, SNORD116-19, CKS2, SNHG1, PDCD1, ZNF263, AC078909.1, PKN1, MAP4K3-DT, EIF4A2, EXPH5, REXO4,
PTGES3, PSMD9, RPL10P8, PCSK1, HCFC2, ATOH8, AC244034.2, TMED7-TICAM2, ACSL5, USP46-DT, SYPL1, SMIM7, CLDN10, ENSG00000233038, SFTA1P, RNU6-293P, AC106028.4, SRP14P2, ENSG00000258529, CDIP1, ZNF66, BAZ1A, FCAMR, MGAT3, HSPH1,
ZNF407, BLTP2, ENSG00000261420, ENSG00000237249, DMXL2, PPIF, ANKRD23, NCF4, SLC25A14, HERPUD1, ENSG00000259337, DCBLD2, IFITM10, ENSG00000269307, RNF182, SPIRE1, ABHD18, DENND11, WDFY3-AS2, AC084018.2, ENSG00000230612, ENSG00000277493, XRCC3, TMEM130, RBBP7,
ZCRB1, KDSR, CFAP263, CTNNB1, ENOX2, MRM1, ENSG00000269110, RTL8C, ENSG00000226440, HAAO, ACTR10, CPSF6, BCDIN3D, ENSG00000124593, ANKRD33B, GIGYF2, GNA13, LPAR2, C17orf113, CLDND1-AS1, AP1M2, SENP1, ENSG00000251445, COX6CP7, DIO3OS,
PCDHA13, CD300A, PISD, LPAR1, PYCR2, RBM24, MED9, DRD4, WNK2, AC018553.2, LINC00839, LOC124904917, KCNQ1, LMLN, MLF1-DT, SESN1, MT-TH, SRFBP1, UTP4, SRPK2P1, NUB1, ENSG00000283393, GYPC, METAP1D, NDUFV1,
SERTAD3-AS1, PEX3, PHGDH, AP5B1, STC1, ENSG00000228837, RAD54B, MED27, GSTZ1, XIRP2, C17orf75, RAB6B, ARHGEF2, SYNJ2BP-COX16, RNF141, U2SURP-AS1, ENSG00000277830, TOMM40L, NNT, PGBD4, LRRC74B, ENSG00000248591, TFB2M, VEPH1, RPS2P57,
AARD, C6orf52, RNY1P11, GMFB, OSBPL10, GPR132, BLOC1S3, ZNF638, AKAP1-DT, CIDEB, ZC3H3, SUCLG2, AC124312.4, ETF1, COPS7B, MFAP2, AC040904.1, FZD8, ENSG00000133808, SPINDOC, YWHAH-AS1, HIGD2A, TAFA4, PSMB2, ATAD1,
MRPL51, FOXQ1, AL138895.1, AC069185.1, ANP32B, PACC1, ZC3H13, DNPEP, LARGE1-AS1, HROB, SRPRA, ELOVL2-AS1, ENSG00000259115, RIPK4, PKNOX2-DT, EIF3D, DROSHA, ENSG00000259788, FAXDC2, NCLN, RAD23A, ENSG00000255136, SRRT, A1BG-AS1, MS4A4E,
SYNE4, PGRMC2, F2R, NPC1, GUCA1B, CPLX1, CREM, AC022509.3, ZMYND11, ZNF775, LINC01115, PTP4A2, RAP2B, AL391095.3, RN7SL30P, TMEM79, GAK, DCK, LOC101928855, UBR4, SEPTIN1, RRM2B, TRMT1, PLCB3, LINC01547,
LRRC37A15P, AC129510.2, CTH, DEGS1, ENSG00000265799, KRT16, ENSG00000257912, AC013394.1, AL138831.2, PIGL, ATG4A, FJX1, KCTD2, SNORA16A, ANKRD2, AC002368.1, SCAPER, EXOSC1, IP6K3, GHITM, PKIG, NME7, TIMM21, KLF15, AC091965.1,
LINC03011, CDC20B, DTX4, GLA, RARA, HAPLN3, FTCD, HCG25, LINC02722, LAT, UBE2C, MRPL46, LCK, INTU, RMDN1, H2AC12, ZNF354C, KCNN3, THRB, WWP1, DHX58, TMEM132D-AS1, MSL3P1, STK32B, FAIM,
MROH9, ABCD1, ENSG00000257389, BX119904.2, UROD, ACTB, MORC4, ALDH2, MIR4513, ENSG00000248278, SNAPC2, CENPP, GOLGA6A, RICTOR, AXDND1, ZNF595, REEP2, STAM2, SNORA61, SEMA3G, NOTUM, ANKRD24, TEX9, COL19A1, ORMDL2,
CDIPTOSP, EBF2, RRM2, BSG, ENSG00000267477, TMC4, ARNT2, IQGAP2, SCNN1D, RGSL1, HMG20A, MMD, MAML3, Telomerase-vert, AC011498.3, ARHGEF10L, PLPPR3, MED15, SYCP2, VSTM2L, RNU1-38P, GPSM1, TMEM263, SIVA1, NIP7,
PLEKHF1, AC015912.1, AC068385.1, CDK6-AS1, KDM6B, CNOT8, ENSG00000227227, CTSL, WDPCP, PARP1, BCL2L2-PABPN1, TRPC2, MT-CYB, PCDHB18P, TRIP10, AL513211.1, FSD2, RNASE2, PPFIA1, HOXD11, ZBED1, TTC12-DT, DMTN, FBXL14, AL137802.2,
LINC01204, AGAP11, AC134312.1, PTRHD1, ENSG00000231170, ENSG00000159712, ENSG00000256637, ENSG00000259595, ENSG00000248645, AP005264.1, MAGT1, CHFR, ERCC5, ESAM-AS1, AC005920.4, MIR4479, LRRC34, KPNA5, GCSH, XPC, TMEM87B, LINC02642, LMNB1, CCDC125, OPHN1,
DHX36, SLC6A1, LCA5, ENSG00000260159, ARL1, RNVU1-6, EPHA10, ZSWIM8, SLEAR, TNFRSF10B-AS1, ENSG00000259522, LOC100289230, PLBD1-AS1, POLR2K, ENSG00000249776, ENSG00000273331, DHX16, TRGV1, RNVU1-19, FRG1BP, FIBCD1, KCNQ4, DTNA-AS1, AC026780.2, PDE2A-AS1,
SOX8, TIRAP-AS1, MAP1LC3B, EGR3, AL158071.4, MRPL33, TNFRSF19, ENSG00000253669, PSMA6, THUMPD3, CUTA, ZNF555, ZNRF2, HIF1A, LOC107985101, MYOM3, MIR3197, ENSG00000256843, GALE, ARID3B, ENSG00000267519, TTYH2, TMEM38A, CENPE, LINC01203,
PSMF1, MYO1E, B4GALNT3, IARS2, HSPA8, RNU6-212P, SRP14, ADA2, ENSG00000224415, PLA2G4D, FBXL12, ZNF334, CRK, MYOF, CMTR1, MRPL34, FARS2, PAXBP1-AS1, CFB, AC116021.1, LOC102606466, CRAT, SNORD87, ENSG00000238287, ENSG00000279730,
HNRNPH1, ENSG00000261416, ENSG00000268643, EFNA1, ZNF496, IL2RB, PCDHB15, LOC124904411, TMEM256, CMTR2, APLN, PRMT3, LCDR, ZNF416, AKAP19, PCP4, ENSG00000223503, AP001178.3, SMAP1, DMTF1, DIAPH3, WASHC3, ALAS1, SIGLEC15, EPHX4,
DENND2D, CELSR3, ENSG00000228903, PSD3, MRRF, RAP1B, SEMA5A, PPP6R1, WNK4, C6orf136, DCAF10, NEUROG2, THOC5, RPS27, ENSG00000255045, RNU6-433P, TTLL6, RAB12, MICOS13, ARRB1, AC006116.10, ENSG00000250343, DHODH, GDPD5, CDS1,
ENSG00000216316, ENSG00000271758, MAP2K4, PPT2, SP1, MRPL53, LOC100505942, LINC00703, ENSG00000206828, TKFC, CSF3R, GALNT16, CCDC186, DBIL5P, TLR4, SCFD1, FOXA3, TEX264, DIMT1, CCR1, ZNF655, CLIC1, PRECSIT, ZNF329, PHF3,
AL049840.3, XPO5, RPL13P12, C2orf69, ENSG00000277527, TRIM66, JMJD1C, WDR75, HNRNPD, CKAP4, TOR1AIP1, SNRNP70, MIEF2, ENSG00000273596, ENSG00000274430, ERCC6L2-AS1, ACO1, GTSF1, UBAC2-AS1, TOE1, AC009061.1, RNU6-553P, PTPN14, MSH6, ENSG00000232212,
MED22, ENSG00000261002, ITPA, ZFHX3-AS1, AOX2P, AC011474.2, ENSG00000226853, ENSG00000279164, ENSG00000268107, PLEKHG3, ENSG00000203709, MANF, MIR4251, AC027243.1, SYNPO2, PRRX1, SACK1A-AS1, ROGDI, GNG3, AC091045.1, THOC3, COMMD5, DNAJC11, RNH1, PPARG,
OASL, GRAMD1A, WDR37, TSPYL1, ENSG00000258774, PTGFRN, ENSG00000280344, STX3, GANC, UQCC2, SDHC, MGST1, SLC71A1, C10orf90, ANGEL2, AL359532.1, USP40, ENSG00000276089, ENSG00000283189, AC021594.1, ARSJ, AL121672.3, CTSA, ENSG00000239500, IDH3A,
LOC105369167, TRMT10A, PMS1, KRT8P12, SRSF6, CIMIP2C, RNF40, EPG5, THBS3-AS1, CLN5, ENSG00000172014, PTBP3, INF2, AL136361.1, POU2F1, BAHD1, TRGV5, AC002310.4, TMED4, PIEZO1, ARRDC3-AS1, GPR180, TUBGCP2, ENSG00000227413, TMEM87A,
ZNF223, PITPNM2, LINC02549, PTDSS2, TRPM4, AF067845.1, IPO8, ENSG00000275646, SPSB1, YLPM1, KCTD7, RERG, ENSG00000226819, MOAP1, ABCA8, SSTR2, SEZ6L2, GLS, CDC42EP5, ENSG00000258304, MGP, TMEM47, NUAK2, FLT1, C16orf89,
ZNF8-ERVK3-1, AC245884.8, EOLA1, ZNF436, RUMY2, TLCD2, TPM2, SRCAP, SCARA5, MRPL39, DDX43, CDH15, ENSG00000203761, PSMD3, ENSG00000225975, TSR1, YEATS2, SYNGR4, CEPT1, ACTG1P25, LINC02226, GPC1-AS1, IGF1R, ENSG00000260093, RSPH1,
ENSG00000232983, TNFRSF10A-DT, TAF2, SHC3, TIMM13, ALDH3A2, LINC00383, TRIM2, ST3GAL6, NPRL2, LOC124900455, TMEM268, TRIM11, RGS4, AC011510.1, KPNA3, ALDH3A1, TMEM101, TERF1, ENY2, CYP2D6, CCL5, RDM1, ENSG00000271395, NCOA5,
SLC12A9, KRI1, RPS20P29, ENSG00000234091, XPA, ENSG00000263917, BNC2, ENSG00000250027, AC011601.1, ENSG00000245750, ENSG00000231802, NDUFB3, NKIRAS1, CLEC2A, CCDC28A, DYNC2I2, GTF2A2, NDUFA5, NFKBIE, LOC105372705, GID8, ENSG00000224157, UPRT, ARHGAP12, SHARPIN,
DRC11, PGAM1, AC009320.1, CBLN2, AC105105.1, LRPPRC, DIPK1A, RN7SL3, MTFP1, GPHN, TAF13, PAN3, SULT1B1, LINC01775, ADCK1, BEGAIN, ENSG00000268784, ZBTB7B, ENSG00000227702, TBC1D19, KCNJ5, ANAPC4, NUP188, PNMA8A, ZNF350,
EAF2, CAMK2N1, PRAME, AC090617.3, ENSG00000259700, CLGN, ONECUT1, ENSG00000241146, CCN1, CHPF, AC013451.2, CPSF3, TTF2, ENSG00000279827, LINC00869, LINC01108, FAM76B, DNAJC27-AS1, ENSG00000242162, AC008897.2, ENSG00000253633, MGC16275, ENSG00000272617, TIGD6, GOLGA8M,
AC090617.2, ZNF211, ENSG00000279962, ENSG00000233672, PSMA5, ZYG11B, ZNF133, LRRC70, ACER3, GLB1, IKZF4, OGFOD1, YWHAQ, ENSG00000230478, ARHGEF2-AS1, ARHGAP26, THBD, RN7SKP23, GJB3, ZNF687, LOC100130801, SPRED2, PPP1R37, RNF149, BCORL1,
AC114489.1, MGAT5B, DGLUCY, C2orf92, WNT10A, FAM86EP, ORAI3, ENSG00000245552, RPS19BP1, OCA2, PSD4, GORASP2, TNS4, TMEM14A, IFNAR1, SMO, ENSG00000224321, GMEB2, ENSG00000249216, TSLIG3B, LOC101929488, ANKDD1A, LINC01255, MIR3973, DDX42,
EMX2, FAT1, RBM5-AS1, RCSD1, STPG2, ENSG00000249112, RN7SL473P, CGB2, AC004233.1, ZC3H7B, WNT11, H2AX, TM4SF1, TRIO, CSNK2A2, ELL3, VTRNA1-1, LRCOL1, RTCA, ENSG00000224807, ELAPOR2, LINC01778, TNPO1, ZNF566, HNRNPDL,
ZNF792, ZNF540, ENSG00000240790, AP000879.2, ENSG00000272438, PELI1, ACD, ENSG00000258636, ZNF622, MC5R, KATNIP, ZNF681, UTS2R, LOC101929536, COMMD3-BMI1, HOXC4, HDLBP, RUFY2, PNPLA6, ARHGEF26, ARMCX6, ALKBH6, VAV3, PHF2, MS4A6A,
RPL26P35, RADIL, HUNK, EXT1, APBA1, AC087521.1, LRRC3, CDH6, PDAP1, SNHG31, ENSG00000281311, MGMT, CARHSP1, FKBP14, IKBKB, ZNF382, FPGT, MCRIP1, TMX2-CTNND1, EVA1C, FERRY3, ENSG00000267110, LOC101927588, CYB5R1, BRIP1,
RNF111, AC027031.2, ARRB2, ZNF324, LOC101927377, THAP9, MAP2K5-DT, TTC9-DT, PHF11, CHROMR, AC108134.2, RNA5SP141, SLC45A3, TLR6, ENSG00000276528, PEX10, ECE2, MIR208A, ARID3A, ENSG00000270839, CDC50A, C12orf75-AS1, RPL9P3, MIR7-3HG, C1orf35,
PRKAR1B-AS2, NAE1, ZNF641, ICAM1, ENSG00000267002, CTR9, LOC388282, UBE2V1P4, ZBTB11-AS1, ENSG00000249240, AC022884.1, AFDN, COMMD3, MYCL, PIERCE2, AC126768.1, MYC, ZNF280C, ENSG00000224616, SFRP2, IGFBP4, ZFP36L2, MEOX2, ENSG00000228201, DNAJB4,
LINC00460, H2BC15, GAS7, CEP43, AC027449.1, SEMA3F, TRAM1, PNP, MTX3, TRMT10B, SLC18B1, EMC1-AS1, KRTAP3-3, ITGA9, SPECC1, IQSEC2, RPL31P29, AC106739.1, AC010201.1, PABPC5-AS1, ZNF697, SLC37A2, NCAPG, MRGBP, MZF1,
PDCD11, TMF1, TADA2A, AC109347.2, GNPNAT1, HES1, AC092807.2, ZNF511, DHX40, RACGAP1, NR2C2, ENSG00000203462, STK4-DT, ENSG00000253434, RHBDF2, ENSG00000259641, PRDX1, ANKRD54, AC092667.1, CCDC167, FHAD1, TMIGD2, ENSG00000274884, FAM186A, GADD45G,
IFT74-AS1, CFAP119, AC073957.1, AL034376.2, RP2, ENSG00000239944, INPP5F, LINC02449, ZFR, TDG, PTEN, PTPRG, MT1E, GAPDHP16, ENSG00000255125, AC091271.1, CYB5R4, PORCN-DT, TRHDE, CATSPERQ, LHFPL4, MIR6508, UBTD1, TEAD3, GPAA1,
ZC3H14, NEDD8-MDP1, AGK-DT, DUX4L18, AL139280.1, SIDT1, ENSG00000238290, ENSG00000224220, C9orf163, SCLY, LOC124905119, SHISA3, ENSG00000230570, PRRC2A, DDIAS, NRARP, SEMA4F, HPS3, TCOF1, ENSG00000216331, TBC1D16, CRB2, TRGJP2, ZNF548, ENSG00000225398,
TMEM169, NDUFB10, AC093503.1, LINC02897, GGH, NAGPA, CWC15, FAM131B-AS2, TXN2, IFT57, AC010913.1, VPS11, LPAR5, GUSBP1, ATRAID, ENSG00000255050, WASHC4, PRKAR1B-AS1, HCG15, DDB2, SPIDR, AC022098.4, CDC42BPG, ZNF56P, GNG12-AS1,
ENSG00000274647, LNCOC1, LOC124902453, AGTPBP1, TRIM59-IFT80, AC138207.1, TAS1R1, MRPS18B, SNORD55, ALG10, MIR7973-2, ENSG00000283635, LAMB2, TRAV13-1, SCAMP1-AS1, ARFGAP2, LINC02587, AC127002.2, TAX1BP1, PYGO2, NUDT13, PDZPH1P, TMOD4, OGT, PALB2,
AC130343.2, ZNF518A, ARHGAP11B-DT, AKTIP, CORO1A, LOC105371773, LINC00466, RNA5SP24, ATPAF1, CLTB, CASC11, FZD10, RAB4B, SEPSECS, SNORA32, PLAAT5, ARIH2, MPP2, TRAV8-1, RPRD1A, ENSG00000271380, PLCXD2, AC026471.1, STX5-DT, SRP72,
NPIPB2, ZBED11, SLC46A3, ENSG00000275084, ENSG00000261431, CCL4L2, MBNL1, SHPK, SLC39A4, TBR1, PSD2-AS1, LOC124906209, GLIDR, PLP2, FGFBP3, ANKRD40, CACNA1G-AS1, SLIT3, ZNF778-DT, ENSG00000164616, GPR65, CHST1, PAIP2B, PLEC, KCNMB4,
ENSG00000234004, PRSS23, ENSG00000267432, LINC01979, SEC14L1, PTTG1, CUL4A, HSPB7, TBX15, AP001496.2, NRAV, H4C4, UBE2M, TMOD3, ENSG00000272104, ENSG00000223508, FAM157A, CUZD1, ENSG00000280326, ENSG00000263017, ENTPD1-AS1, NIM1K, AC087239.1, CPSF4, RNF144B,
DDX59, EIF1, GINS4, GNG5, ENSG00000240759, MARVELD1, TSPYL5, ENSG00000263013, MTND3P7, TOB2, FMC1, FOXM1, UBC, GGNBP2, ENSG00000278863, ENSG00000258101, CCDC162P, AC097639.1, TIGIT, GFI1, ENSG00000280152, PNPLA4, AC115622.1, TRBV20-1, CDC27,
ENSG00000232546, ACTG1, ENSG00000234800, HNRNPH3, EPN1, NDUFA7, SEMA3A, AQP1, MIR129-2, MYL6B-AS1, AFAP1, MIR505, CCDC140, ENSG00000244560, FAM86DP, SPMIP4, AL158835.2, EID2B, RDX, AC005920.1, METTL14, UCP2, AC069213.1, SYP, CHRAC1,
NDUFS3, POLG2, MEMO1, ENSG00000260430, HTR7P1, RBX1, TUG1, DCUN1D4, DMRTA2, ENSG00000254483, TBK1, HIST1H3C, ZNF892, IRX3, CCP110, RPL7P54, CENPUP2, NIFK-AS1, RN7SL429P, ENSG00000233723, CNOT11, ENSG00000235988, PBX3, MTSS2, PRPF3,
AC013401.1, FAXC, SKA3, YPEL3, SON, MEN1, MEIOC, ECSIT, POLR2I, ZNF20, ATP13A2, ESF1, GATC, IPMK, H3C7, ERBB4, MLH3, NPEPPS, AC243571.2, ZNF341-AS1, AC135048.3, CYCS, ENSG00000204709, ATP5MC3, RCHY1,
ODC1, LRRN4, AC005154.4, ENSG00000257379, ABHD11, EDC3, DTX3, AL162726.1, DLC1, FAM218A, ENSG00000238224, SLC35H1, SMC5, ICMT, SNORD82, MAPK6-DT, ENSG00000248740, CCDC6, HOXC9, ENSG00000231584, POPDC1, SLA, RNU5D-1, ADPGK-AS1, HOTAIR,
NUTM2A-AS1, SENP5, DNM1L, ITIH4, DNAJC3, ELP5, CALHM5, ENSG00000277119, CLDN9, RPH3AL-AS1, SERPINE2, ZBTB34, PI4KAP1, RNA5SP294, TMEM144, TRAM2-AS1, SRF, TPI1, NFS1, RBM27-POU4F3, GINM1, SOWAHB, UBE4B, NR4A2, GPRASP2,
RAB33B, MILR1, EHD1, NES, PHKA1, ZNF584, ENSG00000237164, ABCB9, DNTTIP2, ENSG00000225885, CSRP1-AS1, C19orf44, MIR210, POU2F2, ENSG00000229694, AK2, STAG3, LINC01914, SPTSSB, FHL1P1, COL14A1, AC021594.2, POLM, AC133106.1, AC243829.1,
DOLPP1, CARD19, LOC100288637, XCR1, YY1AP1, ENSG00000248909, AJM1, P4HTM, HHIP, PLCZ1, SYNPR, ENSG00000233246, GOLGA5, INSRR, NDRG4, CAGE1, TMIGD3, ENSG00000225122, FBXO41, MIR6165, CYTH3, CD46P1, CEP83-DT, ENSG00000280303, AP005120.1,
LYSMD2, ELK1P1, GUSB, ENSG00000249189, LOC105372988, MIR7974, PUM1, MIR194-2HG, ENSG00000266950, NFE4, PRR14, LINC01192, ODAD1, ZNF517, TMEM100, LOC105371062, EIF2AK3, DYNC2LI1, YDJC, CCDC57, IL40, ENSG00000227508, CCDC97, ADRB1, ENSG00000182057,
CYB5A, ENSG00000278050, RPH3AL, FBXO43, NOL9, ENSG00000248334, ENSG00000225513, LOC115308161, TSSK3, MIR618, AL162591.2, ADRA1A, HSD11B1L, RNF41, ACAD8, SUGCT, ENSG00000248539, SYF2P2, ANAPC10, AC091564.3, CD48, FADD, DIRAS2, SGO2, AC078852.2,
MESP1, ADAP1, RHNO1, RB1, MAOA, ENSG00000260152, CAVIN3, ENSG00000283580, TMEM95, LINC02733, NR2E3, HSD11B2, OAZ3, ENSG00000224441, CORO1B, ZNF528, NOP14, NAA16, JRKL, HDAC4, PIGP, PROC, ITSN1, GRM8, WIPI2,
IDH3G, OSBPL8, ENSG00000231222, MIR3665, ENSG00000225779, LINC02981, AC121338.1, S100A14, SPX, FAM13A, CPNE3, NOX5, S100A11, HSD52, LINC00543, TCF7, EPB41L1, UICLM, ELP4, DPY19L2P1, ENSG00000237126, NFATC1, TGILR, ENSG00000243491, WNK3,
LINC00877, ITM2C, CD274, ENSG00000225402, ABHD4, LINC01479, USP53, UQCC5, ENSG00000270299, MOCS2-DT, CUL4B, UHMK1, SCEL, AL162386.2, KCNQ5, MIR223HG, MIR4286, MIR6080, RRAGB, CNNM4, ISCU, RN7SL2, H4C8, KRT27, ENSG00000233396,
SPIB, KRTCAP2, PCGF1, THOP1, ZNF687-AS1, TSPAN14, ZBTB49, ENSG00000229922, GNAL, FAM193A, CA10, ENSG00000273433, AC009309.1, ZNF649, MKNK1, RPLP0, SNORD64, MAD1L1, MSX1, EGR2, ZRANB2, ZNF721, ENSG00000259630, AC005944.1, BAG3,
ENSG00000185168, BIRC3, NUP98, CENPM, TMTC2, ELF2, ATOSB, CBR3-AS1, SNPH, ENSG00000281741, FCMR, MT-TK, ZBTB32, SUPT5H, NKAPP1, CATSPERZ, AC137630.3, ASB13, IL18R1, CXCR2, MTRF1L, AC064836.3, ENSG00000271616, SIX1, GRIN2C,
NGDN, IQCK, RPS3A, SP110, AL359232.1, FEZ2, AXIN1, DERL2, LOH12CR2, PNRC1-DT, AP001267.4, AC013472.2, SLC4A2, A1BG, SLITRK5, AKAP2, AC008608.2, TINF2, ENSG00000280417, AL355297.2, NOP10, TOX, ENSG00000225358, ERICH1, AGL,
CELF5, CALCB, BTG1, MIR3165, SCRT1, ATP6V1B1-AS1, ENSG00000260404, AC020558.1, CCNK, AC092279.1, GAR1, CLCN2, ATP6V0E2-AS1, HSD17B2, ENSG00000219491, SNORD13P3, POM121C, TMEM74B, CYP1A1, SP4, TRPC6P9, PTPRN2, LINC01251, SLC39A11, TIMP3,
PBLD, AC124276.1, AC092120.1, SKIC3, PATL1-DT, HSPBAP1, ATP6V0D1, ZNF324B, MARK3, TMEM234, ENSG00000257237, AKT2, ZNF345, PDS5B, MTURN, ENSG00000100101, ZNF594, FOSB, ARNT2-DT, LOC100420066, POFUT3, MHENCR, ENSG00000253172, BRI3, SQOR,
H2AC13, PRMT1, MRPL44, INSM1, TTI1, WDR86-AS1, ENSG00000204060, PAPPA, AC099542.1, ENSG00000224367, RN7SL108P, GET3, MAT2B, IMMP2L, FAM66C, SPATA20, ENSG00000261437, SNRPA, DNAAF3, ENSG00000232756, AP005202.1, IMPA1, ALKBH3, ZNF354B, AC079801.1,
AC087289.5, AL390719.2, FEM1B, CFAP107, MTRR, ZNF232-AS1, CHMP1B, SLC4A4, RNY1P2, ENSG00000283619, TMEM243, SNX19, DHDH, ENSG00000231648, RGL3, ERC2, ENSG00000175170, OPN5, SLC38A6, SDHAP2, AL590705.1, ZBTB4, SMYD3, ENSG00000258828, UBXN7,
SNHG19, BRK1, KHNYN, GNAT2, PRSS51, LINC03048, PHLDA3, AC006111.1, TCP11, LLGL1, MTND5P30, IFIH1, URB1, SCARNA13, ENSG00000232874, STAT2, DERL1, ITPRID2, CD163L1, ENSG00000231547, NOXA1, AC025259.1, TRAJ51, C14orf93, AP001453.1,
LCA5L, GALC, PPHLN1, ACTA1, ENSG00000249741, HAPSTR1, FHIP1B, RN7SKP134, MCM6, SLC26A8, CNGA4, DCAF16, OTUD6B-AS1, ARF1, MT-ND6, RN7SL454P, ZP3, PDS5A, ZBTB24, AC034102.3, ENSG00000233008, CCAR2, AL512506.1, AL358072.1, ALKBH8,
NR3C2, NUP88, GARIN5A, GSX1, AP000894.4, RBMX, ASGR2, PECR, DCAF13, SCAND1, PRR5L, ARMH4, ENSG00000228327, EPHA1, PRKAB2, ENSG00000276030, ENSG00000280893, EBNA1BP2, AIG1, MIR548Z, EMILIN3, NEFH, NSMF, RNA5-8SP2, AL590666.3,
CTNNA1-AS1, TACC2, CHUK, HNRNPK, DHRS7B, AL589990.1, AC026471.5, FRMPD1, TOMM20L, ASF1A, CGAS, ENSG00000214669, TRIM67, SMARCA2, CST3, ENSG00000258592, ENSG00000170919, EFNA3, PHYHIP, LOXL1-AS1, ARL2, AHSA1, ENSG00000232455, SAP30-DT, DCLRE1A,
TRIM61, NOVA2, GBP1, ZNF849P, ADRA1D, LINC00472, ZNF280D, KCNMA1, ENSG00000272762, SPINK2, ENSG00000278862, NCOA4, ZNF705A, LOC101930276, ENSG00000283563, CC2D1A, TMEM8B, UBAP2, ENSG00000103472, ENSG00000239926, TRABD-AS1, AL451007.2, VSIG1, AL354919.2, ITGAL,
PPP1R14C, LOC100421386, ALDH3B1, DNAJB2, PEX7, ENSG00000254042, COL21A1, FHIP2B, SERPINB8, FAM169BP, SOD1, NSG2, AP3B2, ZNF668, ENSG00000283142, ENSG00000272502, ENSG00000273137, MTRES1, SOS1, ENSG00000249738, ZNF862, PEDS1-UBE2V1, CFAP46, LRRK2, ERAP1,
ARID5A, LY9, CRYM, XPOT, TMA7, PRAG1, ENSG00000261485, OVCA2, LINC01629, MAP3K4-AS1, PODXL, SIRAL2, CHST7, ENSG00000251680, SPRYD7, RWDD2B, RPL13P5, ZNF695, THG1L, MIR548H2, MDP1, G3BP2, DYRK3-AS1, DDX11L5, H2BC21,
MVP, ACAD11, AP000769.2, ADCY5, ARHGEF2-AS2, ENSG00000273297, B3GAT3, EIF6, ENSG00000223485, WDR25, KDELR2, RNASET2, XIAP, CERK, MRPS18A, ENSG00000267059, AC073626.1, CDC14A, IFI30, NPTXR, GM2A, CHCHD4, FAM174C, TTLL4, TSR3,
ENSG00000227482, SNX15, QPCTL, SLC25A24, DNAJC7, AC119396.1, MIR606, AC021491.3, RPSAP31, ENSG00000260148, H2AC10P, PRLR, REV3L, ENSG00000274259, LRRIQ1, ENSG00000232735, FBXL20, C15orf40, ABT1, ENSG00000249149, MIR7845, CDC25B, AL592071.1, ADGRL3, HPS1,
AC005746.2, IQCN, OTULIN, HSBP1L1, LRP1, POLE3, AIFM2, DLEU2, NMT1, GRAP2, SNRPF, PPM1F, METRNL, NUPR1, PLEKHA8, SRSF2, EPB41L4A, EPHB2, RREB1, PDZD7, ACACB, BCL6B, SCG2, CYB561D2, TLE5,
ENSG00000254732, TFDP2, H2BC8, ATRNL1, VPS37D, CLCN3, EAPP, KIF2C, MIR6068, GNL3L, ZNF219, LINC01970, TRGC2, SORBS3, MIR6731, SLC30A6, DNMT1, XK, UBE3B, RNU4-9P, ENSG00000179082, SYNGR2, NR4A1, MAPKAPK5, CEBPG,
ZNF146, JMJD8, DUSP14, HSPA12A, HIBADH, GOLGA2, LINC01444, AC004156.1, ENSG00000267552, SCRN1, TMEM39A, ECE1, MATN1, NSUN3, ENSG00000253266, STT3B, AC090360.1, ILKAP, GEMIN8, ENSG00000268061, SLC1A2-AS1, SLC25A13, WSB1, SDCBP2-AS1, SIRAL1,
MTERF4, GPRC5B, MIR2113HG, HAND2-AS1, ENSG00000239985, VTRNA1-2, SNORA54, EXOSC3, ENSG00000249740, RN7SL449P, POMT2, RCOR2, ENSG00000240063, DDX47, OGFR-AS1, PDE4DIPP6, CCN2, MED20, AC116036.2, ENSG00000239626, KLLN, AP1AR, PICART1, NXNL2, ZNF664,
SPTBN5, TMEM97, RPS20P25, DXO, AC004854.2, AC099314.1, ENSG00000254240, ENSG00000271779, SUGT1P1, IDH1, MAPRE1, CHML, NLRP12, ENSG00000226954, AL138767.1, ENSG00000236617, LSG1, AC245014.1, UXT, TUBA8, LINC03033, SH3PXD2A, RTL8B, ENSG00000166272, PITPNB,
PSMA2P3, HTT, EXTL1, LHFPL2, NEK4, TMEM271, LOC124904634, AC005229.4, RANBP2, IER5, COL6A3, EFCAB11, GPR18, PSTK, FBXL17, DPP10, ABI2, SDCBP2, COPS5, MAGEF1, CCDC86P2, TBC1D22A, H1-4, ADGRA2, TSPAN9,
TMTC3, ENSG00000228956, AC118754.2, SELPLG, MIR567, RFXAP, CLDN4, RBM10, NT5E, CNOT9, ANAPC16, ATP5ME, AC233992.1, SHE, SHMT2, WWTR1, AP5Z1, ITPR2, MCM8, ENSG00000228274, SLC14A2, ATP6V1F, MTSS1, TTC6, ENSG00000259319,
ENSG00000276609, PRIM2, ZNF875, TRA2B, LRP5, ENSG00000278388, SQSTM1, ZNF770, IHH, ENSG00000279981, ENSG00000251396, AC074050.2, AL162713.1, MAGOHB, SETBP1, HERC3, SNORD27, MYNN, RPS3AP5, TEX22, HFM1, TSR2, PLAGL1, STX11, KCNT1,
AL356310.1, MRE11, SNORD3J, SEC13, PSMB10, ENSG00000280194, SKOR1, UBE2S, LENG8-AS1, L3MBTL2, TNFRSF1B, PRDX2, ASB8, MALSU1, ENSG00000282855, PMAIP1, ZFAND1, LOC101927839, AC110285.5, ENSG00000261202, PPIL4, ZNF74, AL355303.1, MON2, SNHG4,
CES2, SCX, STXBP3, TMEM258, ENSG00000270149, ASTL, ARB2A, ENSG00000249590, TBX18, ENSG00000272645, STX7, DUSP3, MORN2, SNORD88B, MYT1, GPRC5C, SHROOM2, OR1X1P, TRAP1, ENSG00000282827, RNU6-1291P, LOC730098, PSPC1, FANK1, MIR6790,
ENSG00000266907, ARRDC4, RPS25, SNAPC1, SLC41A2, TNR, SH3GL1, PHF6, ZNF92, ANO7, ENSG00000267990, BBC3, SNX25, SGCE, LINC01751, FBXO21, RAB14, KCNK17, ENSG00000181741, LOC105370947, APOL6, TMEM94, TMEM117, AC115618.1, PLCD3,
KREMEN2, ENSG00000270604, ENSG00000221990, NKD2, TBPL1, AC011815.1, MED12, SF3A2, MIR4525, TNNT1, MARCHF4, CDCA2, ZMPSTE24, KDM3A, LINC01116, TMEM181, SDR16C5, ENSG00000268614, IFIT3, LOC389199, MAPT, FLG-AS1, ZNF544, IFT22, DDAH1,
SYNC, PARG, ARL6IP6, ERCC2, AL358781.1, CAMSAP2, TTC9B, LINC03052, ENSG00000224896, TNFSF12-TNFSF13, ENSG00000229386, FAM241A, HIVEP3, ENSG00000237753, ENSG00000268804, FGFR3P6, UFM1, RNU5F-1, RNF215, ENSG00000260861, PDIA3, TCEAL4, VXN, GLTC1, ACVR2B-AS1,
DCUN1D2, ZNF221, ENSG00000267827, USP34-DT, ANXA5, AHI1, ADGRG7, RNF208, MAP4, TRAV8-2, RPS20P28, TOMM5, NDUFV1-DT, SCO2, EPCAM, YPEL3-DT, IL13RA1, TPI1P2, RPP38-DT, TMC8, ABCF3, AC008060.2, AC091133.1, ENSG00000226239, STXBP6,
PPP3CA-DT, AC109449.1, B3GALT1-AS1, ENSG00000258728, ANXA4, PRDM6, TSPAN1, CA13, LIPC-AS1, LOC127814295, NDST2, MYO5A, YWHAG, AP2M1, LMX1B, SLC7A6, NUDT5, ATF1, STK38L, TMED10, PPFIA4, AL121845.4, PCDH1, ARPP19, LOC102724624,
MKI67, LINC01350, NRBF2, GALNT9, RNU7-27P, ENSG00000162840, LRRC56, SLC35G1, ENSG00000275461, ENSG00000262810, MAF1, PLVAP, NDUFS6P1, LOC105370047, TTC7A, ENSG00000225506, TAC1, TLCD4, ENSG00000266302, LHB, RPL29, RHBDD2, DCPH1, TM9SF2, RBM22,
ZNF407-AS1, BRF2, KHDRBS1, ENSG00000226200, MTMR10, ENSG00000264148, SCYL2, ENSG00000248275, CASP4, ENSG00000279259, PDXDC1, ATXN7L1, AC015813.4, ANK3, ST3GAL3, ENSG00000215447, DOCK7, ACER2, DCLRE1B, COQ2, PIH1D2, RFK, VPS13C, ENSG00000260910, CLK4,
CASK, TBCC, CHD6, SNORD96B, BTD, BTRC, SSH1, PLEK2, UAP1L1, RAP2C-AS1, SLC34A1, RNU6-1016P, LAD1, ERCC3, LTBP3, AC004223.2, HRCT1, RCBTB2, AL049840.5, AC024084.1, PDXP-DT, PSMD5, TMPO-AS1, IPCEF1, AF121898.1,
LOC105371789, ARHGEF9, RNU6-1213P, ENSG00000229048, HPCAL1, CHCHD5, LEMD3, EPM2A-DT, FARS2-AS2, MIAT, CFP, FBXL19-AS1, PREX1, ANKRD11-AS2, CAPZA2, MMP14, ZNF266, WNT4, CDRT4, ENSG00000246560, PDE5A, SMYD5, DPY19L2P3, LOC100507562, TEX53,
ANKS1B, DCTN6, PRKD2, SMAGP, AL603840.1, ENSG00000261727, ZCCHC7, ZNF140, TTC41P, Z93930.2, NFKB1, TIMMDC1, RN7SKP152, PMS2P3, DKC1, IVD, DDX5, DEMA1, TESK1, AC012313.9, BMF, MROH8, INAFM2, AC093010.2, ABCC3,
ONECUT2, NRGN, FGF9, ENSG00000234690, B9D1, TRIM6, CEBPA-DT, DUSP8, SMAD4, PDRG1, SLCO5A1, DCXR, PPBPP1, STIM1, HGFAC, ENSG00000280403, ZNF436-AS1, CDC42EP4, SEMA3C, FXR1, SUSD3, ENSG00000244541, MEGF9, KIF21B, TSPAN33,
SREK1, ZNF519P4, SNRPB, GRPR, RBM5, SLC39A13-AS1, EGFR, ENSG00000267475, NADK2, AL590666.1, ENSG00000260170, WDR1, CGNL1, CPNE5, ENSG00000254678, IL17RA, VAMP1, B3GNT4, MTND4LP2, ZCCHC12, LINC02724, TSNAXIP1, AL008635.1, TEK, SLC22A15,
NIBAN2, ENSG00000231856, SBF2-AS1, AL359878.1, TVP23C-CDRT4, ZFY, VSTM4, ARMC1, SESN3, CT62, RESP18, AOAH, ENSG00000218749, COL20A1, SACS, DENND5B, SHANK2, CAPS2, CLSTN2, SPP1, ACTL8, MIR3180-5, RASEF, NSMCE1, APMAP,
SNORD93, JAK2, CCDC43, AC026191.1, CEP120, LOC101929566, VPS18, DCTN6-DT, ENSG00000227038, TCERG1, LINC02608, TNFSF4, VPS37B, RAD21-AS1, ERP44, ISG20L2, NXT2, TRIM41, MTRF1, TRAF3IP2-AS1, SNRPC, LINC01168, ENSG00000277994, AC090409.1, RN7SL736P,
ATP4A, ENSG00000279752, LINC00881, CAMK2D, RAB8A, MMP1, PPIE, AC138123.1, WRN, TMEM161A, PCED1B, RBM19, NEK1, REPS1, SEC31B, ELANE, HOXA3, KMT2E, LOC105274304, PTGDS, ENSG00000259786, THEM6, BNIP3P35, ENSG00000279086, ZMYND8,
CAD, C8orf76, SERTAD3, TAOK1, TOR1AIP2, TARDBP, FRG1CP, CLMB, DENND2A, ID2, ENSG00000124224, OS9, EVPLL, TENT2, TUBGCP4, ZBTB3, ENSG00000268758, PPARGC1A, BCL10, AC136475.3, PBXIP1, ZNF417, SLC39A3, CENPA, ENSG00000280778,
COL6A1, MIR4492, LOC107985049, AZI2, EEF1A2, SLC27A5, ZNF558, RRM1, AC115099.1, SLC1A1, PCDHAC1, ST6GALNAC3, MIR4470, NEFM, MICOS10-DT, ENSG00000256982, SMARCA4, MPG, COL17A1, CANX, FBXL5, ENSG00000274922, KLF8, MANSC4, FGF18,
ENSG00000249519, CSTF2, ZNF830, AC239799.1, BRF1, SLC37A3, FGF8, LOC101929408, NEUROG1, ENSG00000224467, MRPS18C, ARAP2-AS1, SNORD54, VAV2, NCR3LG1, PCNX2, LRRC4C, KBTBD6, PA2G4, RFKP3, ATP6V0E1, MBTD1, LOC124909446, BRWD3, SURF4,
ICMT-DT, PPM1D, PCTP, FUBP1, SLC25A34, SBK1, EMC8, MORC2, AC010319.3, MARCHF6, RSPO1, CLEC2L, ZNF618, RNU6-643P, SCN5A, SYNE3-AS1, MIER3, ENSG00000258591, GPR27, MAGI1, SLC15A4, RAB31, ARFGEF3, CARD8, USP28,
CRYBG2, PABPN1, ENO3, AL121761.1, KCNJ11, NUCB2, WDR91, GPD2, AC025287.2, RPS12, CCDC184, AC120498.8, AC027373.1, TLCD4-RWDD3, SNRPA1, SNORA55, AL354892.1, SERHL2, DGCR6L, TRUB1, TBC1D13, GTF2H5, PRMT5-DT, RGS9, ENSG00000249028,
DDX56, SKIC2, RPL7P45, RPL26L1, PDE4D-AS1, LINC02418, ZNF367, ZNF207, IFT38, LRRC40, PAWR, STIM1-AS1, GUCY1B1, TARID, AP005273.1, KCTD6, GUSBP11, LINC01589, CENPW, AL844908.2, PPP1R13L, KIAA1191P1, ANKRD52, FAM3A, LY6E,
ENSG00000226912, LINC01234, ENSG00000225407, MERTK, TMEM74, FIGN, MIRLET7A1HG, ZNF502, HOXC-AS2, MT-TD, RPS24, KIAA1549, CHRNA4, MTHFS, PNO1, NUDCD2, DENND6B, ENSG00000279362, KLHL7, SOX21, SRMS, RPL10P15, RPL14P3, LINC02831, TMED5,
ENSG00000226570, EMX2OS, MIR7157, AC147067.1, ZNF85, TTYH3, ECHS1, UBAP1L, CRYGC, RIOX2, AC244517.9, TMED1, AC010319.5, AEBP1, SPART, ATP6V1D, NDFIP1, MPHOSPH9, ENSG00000263620, KIF20B, RAB2A, FAM53B, FAM50A, LOC124903098, HSPE1-MOB4

Factor: BRD9 (bromodomain containing 9)
